Organism: Danio rerio
Source: Gene Ontology annotations
Aspect: cellular component
Evidence codes: IEA electronic annotation

Genes annotated directly: located in, IEA (17):
- arl8a (ARF like GTPase 8A)
- arl8ba (ARF like GTPase 8Ba)
- arl8bb (ARF like GTPase 8Bb)
- dtnbp1a (dystrobrevin binding protein 1a)
- kif1ab (kinesin family member 1Ab)
- kif3a (kinesin family member 3A)
- kif5aa (kinesin family member 5A, a)
- kif5c (kinesin family member 5C)
- mfn2 (mitofusin 2)
- mgarpa (mitochondria localized glutamic acid rich protein a)
- mgarpb (mitochondria localized glutamic acid rich protein b)
- psen2 (presenilin 2)
- spast (spastin)
- tmem108 (transmembrane protein 108)
- trim46a (tripartite motif containing 46a)
- trim46b (tripartite motif containing 46b)
- vezt (vezatin, adherens junctions transmembrane protein)

GO term: axon cytoplasm
Any cytoplasm that is part of a axon.
Identifier: GO:1904115
Synonyms: axoplasm
Parent terms: is a neuron projection cytoplasm; part of axon
